Set: MP:0003843 abnormal sagittal suture morphology
Species: Mus musculus
Database: Enrichr library MGI Mammalian Phenotype 2017
Set type: genes associated with a phenotype

Genes (13):
Fgf9, Mmp2, Fgfr3, Ednra, Casp3, Wnt9a, Gli3, Lmnb1, Sh3pxd2b, Sp3, Lmna, Itgb1bp1, Anxa1
